Organism: Mus musculus
Source: miEAA, GO Annotations indirect mature

microRNAs (4):
- mmu-miR-324-3p
- mmu-miR-3473d
- mmu-miR-674-5p
- mmu-miR-7b-5p

microRNA set: phototransduction, visible light (GO:0007603)
